RP3-418C23.2
Homo sapiens, miEAA, NPInter mature

microRNAs (6):
hsa-miR-146a-3p, hsa-miR-146b-5p, hsa-miR-22-3p, hsa-miR-223-3p, hsa-miR-3118, hsa-miR-7153-5p
